Autosomal recessive spastic paraplegia type 62
Homo sapiens, Orphanet rare diseases and associated genes

A pure or complex form of hereditary spastic paraplegia characterized by an onset in the first decade of life of spastic paraperesis (more prominent in lower than upper extremities) and unsteady gait, as well as increased deep tendon reflexes, amyotrophy, cerebellar ataxia, and flexion contractures of the knees, in some.

Identifier: ORPHA:401785
Parent terms: is a Autosomal recessive pure spastic paraplegia

Associated genes (1):
- ERLIN1 (ER lipid raft associated 1): disease-causing germline mutation(s), PMID:24482476
